GOBP_NEGATIVE_REGULATION_OF_FIBROBLAST_GROWTH_FACTOR_RECEPTOR_SIGNALING_PATHWAY
Mus musculus, MSigDB 2026.2.Mm, GO biological process

negative regulation of fibroblast growth factor receptor signaling pathway

Exact source: GO:0040037

Members (16):
Shisa2 Fgfrl1 Thbs1 Ngfr Tcf7l2 Spry4 Creb3l1 Spry2 Sulf1 Wnt5a Gpc1 Sulf2 Spry1 Prdm14 Apln Wnt4
